Organism: Homo sapiens
Source: Harmonizome

## granular vesicle
A cytoplasmic membrane-bounded vesicle of varying size, but usually larger than 45 nm, with an electron dense granular core, found in noradrenergic and peptidergic cells. (Gene Ontology, GO_1990005)
Genes: AZIN2

## neurofilament cytoskeleton
Intermediate filament cytoskeletal structure that is made up of neurofilaments. Neurofilaments are specialized intermediate filaments found in neurons. (Gene Ontology, GO_0060053)
Genes: NDEL1, SYNM

## myelin sheath adaxonal region
The region of the myelin sheath nearest to the axon. (Gene Ontology, GO_0035749)
Genes: ANXA2, CNP, PALS1, PTEN, STX4

## mitochondrial respiratory chain complex iv
A protein complex located in the mitochondrial inner membrane that forms part of the mitochondrial respiratory chain. Contains the 13 polypeptide subunits of cytochrome c oxidase, including cytochrome a and cytochrome a3. Catalyzes the oxidation of reduced cytochrome c by dioxygen (O2). (Gene Ontology, GO_0005751)
Genes: MT-CO1, COX4I2, COX6A1, COX6A2, COXFA4

## cytoplasmic chromosome
A chromosome found in the cytoplasm. (Gene Ontology, GO_0000229)
Genes: POLG2

## discoidal high-density lipoprotein particle
A newly formed high-density lipoprotein particle; consists of a phospholipid bilayer surrounded by two or more APOA1 molecules. The discoidal HDL particle is formed when lipid-free or lipid-poor APOA1 acquires phospholipids and unesterified cholesterol from either cell membranes or triglyceride-rich lipoproteins (undergoing lipolysis by lipoprotein lipase). (Gene Ontology, GO_0034365)
Genes: APOA1, APOE, APOM

## protein c inhibitor-klk3 complex
A heterodimeric protein complex that contains protein C inhibitor (SERPINA5) and prostate-specific antigen (KLK3); formation of the complex inhibits the serine protease activity of prostate-specific antigen. (Gene Ontology, GO_0036029)
Genes: SERPINA5

## smooth endoplasmic reticulum part
Any constituent part of the smooth endoplasmic reticulum (also called smooth ER, or SER). (Gene Ontology, GO_0097425)
Genes: HSD3B1, HSD3B2, SEC23A, STX17, SVIP, TTYH1

## extrinsic component of pre-autophagosomal structure membrane
The component of the pre-autophagosomal structure membrane consisting of gene products and protein complexes that are loosely bound to one of its surfaces, but not integrated into the hydrophobic region. (Gene Ontology, GO_0097632)
Genes: ATG14, ULK1

## nem1-spo7 phosphatase complex
A protein serine/threonine phosphatase complex that is involved in nuclear envelope organization, and contains proteins known in budding yeast as Nem1p and Spo7p. (Gene Ontology, GO_0071595)
Genes: CNEP1R1, CTDNEP1

## apolipoprotein b mrna editing enzyme complex
Protein complex that mediates editing of the mRNA encoding apolipoprotein B; catalyzes the deamination of C to U (residue 6666 in the human mRNA). Contains a catalytic subunit, APOBEC-1, and other proteins (e.g. human ASP; rat ASP and KSRP). (Gene Ontology, GO_0030895)
Genes: A1CF, APOBEC3F, APOBEC3G

## actomyosin, actin portion
The actin part of any complex of actin, myosin, and accessory proteins. (Gene Ontology, GO_0042643)
Genes: ACTC1

## inward rectifier potassium channel complex
A protein complex which is capable of inward rectifier potassium channel activity. (Gene Ontology, GO_1902937)
Genes: NOS1AP

## cortical microtubule cytoskeleton
The portion of the microtubule cytoskeleton that lies just beneath the plasma membrane. (Gene Ontology, GO_0030981)
Genes: CLASP1, MAPRE1

## cytoplasmic viral factory
A viral factory located in the cytoplasm of a host cell. (Gene Ontology, GO_0039714)
Genes: BICD1

## telomerase holoenzyme complex
Telomerase is a ribonucleoprotein enzyme complex, with a minimal catalytic core composed of a catalytic reverse transcriptase subunit and an RNA subunit that provides the template for telomeric DNA addition. In vivo, the holoenzyme complex often contains additional subunits. (Gene Ontology, GO_0005697)
Genes: DKC1, PTGES3, SMG6, TEP1, TERT, WRAP53

## mitochondrial alpha-ketoglutarate dehydrogenase complex
Mitochondrial complex that possesses alpha-ketoglutarate dehydrogenase activity. (Gene Ontology, GO_0005947)
Genes: BCKDHA, BCKDHB, BCKDK, DBT

## calcium- and calmodulin-dependent protein kinase complex
An enzyme complex which in eukaryotes is composed of four different chains: alpha, beta, gamma, and delta. The different isoforms assemble into homo- or heteromultimeric holoenzymes composed of 8 to 12 subunits. Catalyzes the phosphorylation of proteins to O-phosphoproteins. (Gene Ontology, GO_0005954)
Genes: CAMK1G

## tubular endosome
A network of fine tubules in the vicinity of the Golgi complex and around the centriole. (Gene Ontology, GO_0097422)
Genes: ANKRD27, SNX5, SNX6, VPS26A, VPS35

## cdc48p-npl4p-ufd1p aaa atpase complex
A multiprotein ATPase complex required for the efficient dislocation of ER-lumenal degradation substrates, and their subsequent proteolysis by the proteasome. In budding yeast, this complex includes Cdc48p, Npl4p and Ufd1p proteins. (Gene Ontology, GO_0034098)
Genes: FAF1, FAF2, UBXN1, UBXN7

## extrinsic component of endoplasmic reticulum membrane
The component of the endoplasmic reticulum membrane consisting of gene products and protein complexes that are loosely bound to one of its surfaces, but not integrated into the hydrophobic region. (Gene Ontology, GO_0042406)
Genes: MMP27, PML, TOR1A

## b cell receptor complex
An immunoglobulin complex that is present in the plasma membrane of B cells and that in its canonical form is composed of two identical immunoglobulin heavy chains and two identical immunoglobulin light chains and a signaling subunit, a heterodimer of the Ig-alpha and Ig-beta proteins. (Gene Ontology, GO_0019815)
Genes: CD79A, CD79B, SYK

## mitochondrial endopeptidase clp complex
A Clp endopeptidase complex located in the mitochondrion. (Gene Ontology, GO_0009841)
Genes: CLPX

## internode region of axon
An axon part that is located between the nodes of Ranvier and surrounded by compact myelin sheath. (Gene Ontology, GO_0033269)
Genes: ERMN, MBP, PARD3, TUBB4A

## catalytic step 1 spliceosome
A spliceosomal complex that is formed by the displacement of the two snRNPs from the precatalytic spliceosome; three snRNPs including U5 remain associated with the mRNA. This complex, sometimes called the activated spliceosome, is the catalytically active form of the spliceosome, and includes many proteins in addition to those found in the associated snRNPs. (Gene Ontology, GO_0071012)
Genes: PRPF19

## alpha-beta t cell receptor complex
A T cell receptor complex in which the TCR heterodimer comprises alpha and beta chains, associated with the CD3 complex; recognizes a complex consisting of an antigen-derived peptide bound to a class I or class II MHC protein. (Gene Ontology, GO_0042105)
Genes: CD247, CD3D, CD3E, CD3G, PTPN6

## integrin alphav-beta3 complex
An integrin complex that comprises one alphav subunit and one beta3 subunit. (Gene Ontology, GO_0034683)
Genes: ITGAV, ITGB3

## integrin alphal-beta2 complex
An integrin complex that comprises one alphaL subunit and one beta2 subunit. (Gene Ontology, GO_0034687)
Genes: ITGAL, ITGB2

## atf1-atf4 transcription factor complex
Genes: ATF1, ATF4

## ciliary inversin compartment
Proximal part of the ciliary shaft to which the inversin protein (also called Inv) specifically localizes. The inversin compartment appears to have a different protein composition than the rest of the cilium, although there is no structure that separates it form the distal part of the cilium. (Gene Ontology, GO_0097543)
Genes: INVS, NEK8


Collection: GO Cellular Component Annotations 2015
